CLEC10A (Homo sapiens): relations recorded in MSigDB transcription factor motif sets

CLEC10A has its expression controlled by ETS2; NFE2L2.